GOBP_RESPONSE_TO_WATER
Homo sapiens, MSigDB 2026.2.Hs, GO biological process

response to water

Exact source: GO:0009415

Members (11):
- ATP2B4 (ATPase plasma membrane Ca2+ transporting 4)
- AVPR1A (arginine vasopressin receptor 1A)
- COL18A1 (collagen type XVIII alpha 1 chain)
- JUND (JunD proto-oncogene, AP-1 transcription factor subunit)
- LRP11 (LDL receptor related protein 11)
- NTRK1 (neurotrophic receptor tyrosine kinase 1)
- PIK3CA (phosphatidylinositol-4,5-bisphosphate 3-kinase catalytic subunit alpha)
- PKD2 (polycystin 2, transient receptor potential cation channel)
- PKD2L1 (polycystin 2 like 1, transient receptor potential cation channel)
- PLEC (plectin)
- SIPA1 (signal-induced proliferation-associated 1)
